Relations of Homo sapiens PNMA6A in MSigDB transcription factor motif sets, through Pathway Commons

PNMA6A has its expression controlled by ATF2; ATF3; ATF4; CREB1; E4F1; JUN.